Organism: Homo sapiens
Source: MSigDB 2026.2.Hs, GO biological process

Members (127):
- ACTR6 (actin related protein 6)
- AFF2 (ALF transcription elongation factor 2)
- AGFG1 (ArfGAP with FG repeats 1)
- AGFG2 (ArfGAP with FG repeats 2)
- AHCTF1 (AT-hook containing transcription factor 1)
- AKAP8L (A-kinase anchoring protein 8 like)
- ANKLE2 (ankyrin repeat and LEM domain containing 2)
- ATR (ATR checkpoint kinase)
- ATXN7 (ataxin 7)
- BANF1 (barrier to autointegration nuclear assembly factor 1)
- BAZ2A (bromodomain adjacent to zinc finger domain 2A)
- BEND3 (BEN domain containing 3)
- BIN1 (bridging integrator 1)
- BRDT (bromodomain testis associated)
- BROX (BRO1 domain and CAAX motif containing)
- CCER1 (coiled-coil glutamate rich protein 1)
- CDK1 (cyclin dependent kinase 1)
- CDKN2A (cyclin dependent kinase inhibitor 2A)
- CHD5 (chromodomain helicase DNA binding protein 5)
- CHMP1A (charged multivesicular body protein 1A)
- CHMP1B (charged multivesicular body protein 1B)
- CHMP2A (charged multivesicular body protein 2A)
- CHMP2B (charged multivesicular body protein 2B)
- CHMP3 (charged multivesicular body protein 3)
- CHMP4A (charged multivesicular body protein 4A)
- CHMP4B (charged multivesicular body protein 4B)
- CHMP4BP1 (charged multivesicular body protein 4B pseudogene 1)
- CHMP4C (charged multivesicular body protein 4C)
- CHMP5 (charged multivesicular body protein 5)
- CHMP6 (charged multivesicular body protein 6)
- CHMP7 (charged multivesicular body protein 7)
- CTDNEP1 (CTD nuclear envelope phosphatase 1)
- DCTN1 (dynactin subunit 1)
- DDX11 (DEAD/H-box helicase 11)
- DES (desmin)
- DMPK (DM1 protein kinase)
- DYRK3 (dual specificity tyrosine phosphorylation regulated kinase 3)
- EMD (emerin)
- EPC1 (enhancer of polycomb 1)
- ETS1 (ETS proto-oncogene 1, transcription factor)
- FXR1 (FMR1 autosomal homolog 1)
- GPER1 (G protein-coupled estrogen receptor 1)
- H1-7 (H1.7 linker histone)
- H2BC1 (H2B clustered histone 1)
- HABP4 (hyaluronan binding protein 4)
- HIPK2 (homeodomain interacting protein kinase 2)
- IRAG2 (inositol 1,4,5-triphosphate receptor associated 2)
- KAT5 (lysine acetyltransferase 5)
- LEMD2 (LEM domain nuclear envelope protein 2)
- LMNA (lamin A/C)
- LMNB1 (lamin B1)
- LMNB2 (lamin B2)
- LPIN1 (lipin 1)
- NDC1 (NDC1 transmembrane nucleoporin)
- NEAT1 (nuclear paraspeckle assembly transcript 1)
- NEK6 (NIMA related kinase 6)
- NEMP1 (nuclear envelope integral membrane protein 1)
- NUMA1 (nuclear mitotic apparatus protein 1)
- NUP107 (nucleoporin 107)
- NUP133 (nucleoporin 133)
- NUP153 (nucleoporin 153)
- NUP155 (nucleoporin 155)
- NUP205 (nucleoporin 205)
- NUP35 (nucleoporin 35)
- NUP54 (nucleoporin 54)
- NUP93 (nucleoporin 93)
- NUP98 (nucleoporin 98 and 96 precursor)
- PADI4 (peptidyl arginine deiminase 4)
- PHF2 (PHD finger protein 2)
- PHF8 (PHD finger protein 8)
- PITPNB (phosphatidylinositol transfer protein beta)
- PIWIL1 (piwi like RNA-mediated gene silencing 1)
- PLEC (plectin)
- PLK1 (polo like kinase 1)
- PML (PML nuclear body scaffold)
- PRKCA (protein kinase C alpha)
- PRKCB (protein kinase C beta)
- PRM1 (protamine 1)
- PRM2 (protamine 2)
- PSME4 (proteasome activator subunit 4)
- PYGO1 (pygopus family PHD finger 1)
- RCC1 (regulator of chromosome condensation 1)
- REEP3 (receptor accessory protein 3)
- REEP4 (receptor accessory protein 4)
- RNF8 (ring finger protein 8)
- RPS19 (ribosomal protein S19)
- RRP8 (ribosomal RNA processing 8)
- RTN4 (reticulon 4)
- SEH1L (SEH1 like nucleoporin)
- SELENOF (selenoprotein F)
- SERBP1 (SERPINE1 mRNA binding protein 1)
- SIRT1 (sirtuin 1)
- SIRT2 (sirtuin 2)
- SMARCA5 (SNF2 related chromatin remodeling ATPase 5)
- SPAST (spastin)
- SRPK1 (SRSF protein kinase 1)
- SRPK2 (SRSF protein kinase 2)
- SUMO1P1 (SUMO1 pseudogene 1)
- SUN1 (Sad1 and UNC84 domain containing 1)
- SUN2 (Sad1 and UNC84 domain containing 2)
- SUV39H1 (SUV39H1 histone lysine methyltransferase)
- SYCP3 (synaptonemal complex protein 3)
- SYNE1 (spectrin repeat containing nuclear envelope protein 1)
- TARDBP (TAR DNA binding protein)
- TMEM170A (transmembrane protein 170A)
- TMEM201 (transmembrane protein 201)
- TMEM43 (transmembrane protein 43)
- TNP1 (transition protein 1)
- TNP2 (transition protein 2)
- TOR1A (torsin family 1 member A)
- TOR1AIP1 (torsin 1A interacting protein 1)
- TOR1B (torsin family 1 member B)
- TPR (translocated promoter region, nuclear basket protein)
- TSSK6 (testis specific serine kinase 6)
- UBE2I (ubiquitin conjugating enzyme E2 I)
- USP36 (ubiquitin specific peptidase 36)
- USP50 (ubiquitin specific peptidase 50)
- USPL1 (ubiquitin specific peptidase like 1)
- VPS4A (vacuolar protein sorting 4 homolog A)
- VPS4B (vacuolar protein sorting 4 homolog B)
- VRK1 (VRK serine/threonine kinase 1)
- WBP2NL (WBP2 N-terminal like)
- WDR73 (WD repeat domain 73)
- WEE2 (WEE2 oocyte meiosis inhibiting kinase)
- WRAP53 (WD repeat containing antisense to TP53)
- ZMPSTE24 (zinc metallopeptidase STE24)
- ZPR1 (ZPR1 zinc finger)

Gene list: GOBP_NUCLEUS_ORGANIZATION
nucleus organization
Exact source: GO:0006997
